Gene list: hepatocytes
Species: Homo sapiens
Database: Harmonizome dataset GeneRIF Biological Term Annotations
Set type: biological term
Association: gene-biological term associations from literature-supported statements describing functions of genes
Measurement: association by literature curation

Genes (416):
ABCA1, ABCB1, ABCB11, ABCB4, ABCC1, ABCC2, ABCC3, ABCC4, ABCC6, ABCG1, ABCG2, ADIPOQ, ADIPOR2, ADORA1, AGR3, AGT, AGTR1, AHR, AHSG, AICDA, AKR1B10, AKT1, ALB, AMBP, AOX1,
APEX1, APLN, APOA1, APOA5, APOB, APOBEC3C, APOBEC3G, APOE, ARG1, AS3MT, ASGR1, ASGR2, ASNSD1, ATF3, ATF5, ATG7, ATP5IF1, ATP7B, BACH1, BAX, BCL10, BCL2, BCL2L1, BHLHE40, BHMT,
BMP7, BST2, C1QL3, C4A, C4B, CAMK1D, CARD10, CASP3, CASP5, CASP8, CASP9, CCL2, CCN2, CCND1, CCR5, CD1D, CD274, CD276, CD33, CD36, CD40, CD47, CD55, CD59, CD81,
CDC50A, CDH1, CDK2, CDKAL1, CDKN1A, CDKN1B, CEBPA, CETP, CFL1, CHD1L, CIDEB, CLDN1, CLDN6, CLDN9, CLEC4M, CNR1, CNR2, CREB1, CRP, CRYAA, CSH1, CTNNB1, CTSD, CXCL10, CXCL11,
CXCL12, CXCL8, CXCR4, CYP1A1, CYP1A2, CYP2B6, CYP2C19, CYP2C9, CYP2D6, CYP2E1, CYP3A4, CYP3A5, CYP51A1, CYP7A1, DAB2, DCTN4, DDX6, DEGS1, DELEC1, DGKQ, DPP8, DPP9, E2F1, EGF, EGFR,
EGR1, ELAVL1, EPAS1, EPHX2, EPO, EREG, ERRFI1, F10, F3, F7, F9, FABP1, FADS1, FADS2, FAS, FASLG, FER, FGA, FGF19, FGF2, FGF21, FGF7, FIBP, FOS, FOXA1,
FOXA2, FOXM1, FOXO1, FOXO6, FTL, FURIN, GADD45B, GATA4, GATA6, GCK, GCKR, GDF2, GFER, GH1, GLP1R, GLT8D2, GLUL, GOLM1, GSK3B, GSTA1, GSTA2, GSTM2, GSTP1, GZMB, HAMP,
HAVCR2, HBA1, HBB, HBEGF, HEPACAM, HGF, HHEX, HIF1A, HJV, HMGCR, HMOX1, HNF1A, HNF4A, HNRNPK, HOXA1, HP, HSD11B1, HSD11B2, HSPA1A, HSPA9, HSPD1, ICAM1, IDO2, IFI27, IFITM1,
IFNA1, IFNB1, IFNG, IFNL1, IFNL3, IGF1, IGF1R, IGFBP1, IL15, IL1A, IL1B, IL1RN, IL22, IL6, IL6ST, INS, INSIG1, INSIG2, IRF3, IRGM, IRS1, IRS2, ITGA2, ITGAV, ITGB6,
KCNJ15, KHK, KRT18, KRT7, KRT8, LAMTOR5, LDLR, LDLRAP1, LEF1, LGALS9, LIPA, LOX, LOXL2, LTA, LTBR, MAL2, MALT1, MAP2K1, MAP2K2, MAP2K7, MAPK1, MAPK14, MAPK3, MAPK8, MAPK9,
MARK2, MASP2, MAX, MDK, MIF, MIR107, MIR10B, MIR122, MIR130A, MIR145, MIR17, MIR181C, MIR18A, MIR199A1, MIR199A2, MIR206, MIR21, MIR217, MIR26B, MIR942, MLXIPL, MME, MMP2, MMP7, MMP9,
MNT, MSR1, MT-ND3, MX1, MYC, MYLIP, MYO5B, NAMPT, NEWENTRY, NFE2L2, NFIC, NFKB1, NOD2, NOS2, NOX4, NQO1, NR0B2, NR1H3, NR1H4, NR1I2, NR1I3, NR3C1, NR3C2, NTRK1, OCLN,
OLFM4, P2RX7, PARP1, PCK2, PCSK7, PCSK9, PLA2G5, PLG, PLIN1, PLIN2, PLIN3, PNPLA2, PNPLA3, PON1, POSTN, PPARA, PPARG, PPARGC1A, PRDX2, PRF1, PRKCZ, PRLR, PROX1, PSMC1, PTEN,
PTGS2, PTK2, PTN, PTPN1, RAB11A, RACK1, RARRES2, RASSF1, RASSF5, RB1, RDX, RETN, RGN, RHOC, RIGI, S100A11, SAA1, SCAP, SCARB1, SERPINA1, SERPINB3, SERPINB4, SERPINE1, SERPINF1, SGK1,
SHBG, SIRT1, SLC10A1, SLC10A2, SLC13A5, SLC22A1, SLC23A1, SLC23A2, SLC25A25, SLC26A1, SLC28A1, SLC28A2, SLC29A1, SLC29A2, SLC2A1, SLC2A2, SLCO1B1, SLCO1B3, SMAD3, SMAD7, SMPD1, SOCS3, SOD2, SOD3, SP1,
SQSTM1, SREBF1, SREBF2, STAT1, STAT3, STEAP4, STK16, SYMPK, TCF7L2, TERT, TFR2, TFRC, TGFA, TGFB1, TIRAP, TLR3, TLR4, TM4SF5, TNF, TNFRSF10A, TNFRSF10B, TNFRSF1A, TNFSF10, TP53, TPT1,
TRPC6, TSG101, TSHR, TYMP, UCP2, UGT1A1, UGT1A10, UGT1A8, UGT2B4, USP9X, VDR, XDH, YES1, ZC3HAV1, ZFPM1, ZFPM2
